Gene list: PMC3076281__F2
Species: Homo sapiens
Database: Harmonizome dataset PFOCR Pathway Figure Associations 2024
Description: Sphingolipid effects on intrinsic and extrinsic apoptotic pathways (Pathway Figure Optical Character Recognition, )
Study: PMC3076281
Link: https://pfocr.wikipathways.org/figures/PMC3076281__F2.html
Set type: pathway
Association: protein-pathway associations extracted from figures in published literature
Measurement: association by literature curation

Genes (8):
BAD, BAX, BID, FADD, FAS, TNF, TRADD, XIAP
